Organism: Drosophila melanogaster
Source: Alliance of Genome Resources disease annotations
Evidence codes: IEA electronic annotation

Associated genes (16):
- Blos1 (Biogenesis of lysosome-related organelles complex 1, subunit 1): implicated, CEA (Blos1<ex65>) PMID:20015953; CEA (Blos1<ex2>) PMID:20015953 | implicated via orthology, IEA based on bloc1s1 (Dre)
- Blos2 (Biogenesis of lysosome-related organelles complex 1, subunit 2): implicated via orthology, IEA based on bloc1s2 (Dre)
- Blos4 (Biogenesis of lysosome-related organelles complex 1, subunit 4): implicated via orthology, IEA based on Bloc1s4 (Mmu)
- car (carnation): implicated via orthology, IEA based on Vps33a (Mmu)
- Ccz1 (Caffeine, calcium, zinc sensitivity 1): implicated via orthology, IEA based on ccz-1 (Cel)
- CG10681 (uncharacterized protein): implicated via orthology, IEA based on Kxd1 (Mmu)
- CG14562 (uncharacterized protein): implicated via orthology, IEA based on HPS3 (Hsa)
- Dysb (Dysbindin): implicated via orthology, IEA based on dtnbp1a (Dre)
- gb (genderblind): implicated via orthology, IEA based on Slc7a11 (Mmu)
- HPS4: implicated via orthology, IEA based on HPS4 (Hsa)
- Muted (muted): implicated via orthology, IEA based on Bloc1s5 (Mmu)
- p (pink): implicated via orthology, IEA based on HPS5 (Hsa)
- Rab32 (Rab32): implicated via orthology, IEA based on Rab38 (Rno)
- RabGGTa (Rab geranylgeranyltransferase subunit alpha): implicated via orthology, IEA based on Rabggta (Mmu)
- rb (ruby): implicated via orthology, IEA based on AP3B1 (Hsa)
- Snapin (SNAP associated protein): implicated via orthology, IEA based on snpn-1 (Cel)

Further genes annotated to more specific terms (5):
Rab27, Blos3, Pldn, HPS1, g

Disease: Hermansky-Pudlak syndrome
A syndrome characterized by oculocutaneous albinism, bleeding problems due to platelet storage pool defect, visual impairment and lysosomal accumulation of ceroid lipofuscin.
Identifier: DOID:3753
Synonyms: Hermanski-Pudlak syndrome; HPS
Parent terms: is a platelet storage pool deficiency; is a Inherited Blood Coagulation Disease; is a Syndromic Oculocutaneous Albinism
Child terms with annotated genes: Hermansky-Pudlak syndrome 1 (3); Hermansky-Pudlak syndrome 2 (2); Hermansky-Pudlak syndrome 3 (1); Hermansky-Pudlak syndrome 4 (1); Hermansky-Pudlak syndrome 5 (1); Hermansky-Pudlak syndrome 7 (1); Hermansky-Pudlak syndrome 8 (1); Hermansky-Pudlak syndrome 9 (1); Hermansky-Pudlak syndrome 10 (1); Hermansky-Pudlak syndrome 11 (1)
